# synostosis involving the elbow

Organism: Homo sapiens
Source: Harmonizome dataset HPO Gene-Disease Associations
Set type: phenotype
Association: gene-phenotype associations by mapping disease genes to disease phenotypes
Measurement: association by data aggregation

Genes (9):
CYP26B1, FGF9, FGFR1, FGFR2, GDF5, NOG, POR, PTDSS1, WNT7A

Link: http://compbio.charite.de/hpoweb/showterm?id=HP:0003938
